Organism: Homo sapiens
Source: miEAA, NPInter mature

microRNAs (20):
- hsa-miR-1207-3p
- hsa-miR-1208
- hsa-miR-128-3p
- hsa-miR-135a-5p
- hsa-miR-135b-3p
- hsa-miR-136-3p
- hsa-miR-186-3p
- hsa-miR-27a-3p
- hsa-miR-27b-3p
- hsa-miR-28-3p
- hsa-miR-34b-3p
- hsa-miR-370-3p
- hsa-miR-433-3p
- hsa-miR-452-3p
- hsa-miR-493-3p
- hsa-miR-586
- hsa-miR-592
- hsa-miR-597-5p
- hsa-miR-599
- hsa-miR-96-3p

microRNA set: ACAA2
